Breast_Karlsson08_31genes
Homo sapiens, GeneSigDB

Table 2: The genes that significantly differed between survivors and deceased patients; A. Biological function of the genes with significantly higher expression in the tumours from deceased patients compared to the tumours from 10-year survivors.

Tissue: Breast
Study organism: Human
Platform: Operon/CapitalBio Corporation 21329
Source paper: PMID 18778486, Table2a1

Genes (31):
- ADA (adenosine deaminase)
- AFG2A (AAA ATPase AFG2A)
- AKAP19 (A-kinase anchoring protein 19)
- BCAT1 (branched chain amino acid transaminase 1)
- CCNB1IP1 (cyclin B1 interacting protein 1)
- COMMD9 (COMM domain containing 9)
- CPS1 (carbamoyl-phosphate synthase 1)
- DNAJC25-GNG10 (DNAJC25-GNG10 readthrough)
- E2F2 (E2F transcription factor 2)
- F2 (coagulation factor II, thrombin)
- GGH (gamma-glutamyl hydrolase)
- GIT2 (GIT ArfGAP 2)
- HPS5 (HPS5 biogenesis of lysosomal organelles complex 2 subunit 2)
- KCNAB2 (potassium voltage-gated channel subfamily A regulatory beta subunit 2)
- MIIP (migration and invasion inhibitory protein)
- MRTO4 (MRT4 homolog, ribosome maturation factor)
- MTERF1 (mitochondrial transcription termination factor 1)
- MYO1G (myosin IG)
- NPM3 (nucleophosmin/nucleoplasmin 3)
- PIR (pirin)
- PLEKHM2 (pleckstrin homology and RUN domain containing M2)
- PRPS1L1 (phosphoribosyl pyrophosphate synthetase 1 like 1)
- RAB23 (RAB23, member RAS oncogene family)
- RCN1 (reticulocalbin 1)
- SALL4 (spalt like transcription factor 4)
- SEMA4D (semaphorin 4D)
- SERPINB9 (serpin family B member 9)
- SLC35B4 (solute carrier family 35 member B4)
- SPDL1 (spindle apparatus coiled-coil protein 1)
- TM4SF5 (transmembrane 4 L six family member 5)
- TRPV2 (transient receptor potential cation channel subfamily V member 2)
